Gene list: RARA
Species: Homo sapiens
Database: Harmonizome dataset Pathway Commons Protein-Protein Interactions
Description: retinoic acid receptor, alpha. This gene represents a nuclear retinoic acid receptor. The encoded protein, retinoic acid receptor alpha, regulates transcription in a ligand-dependent manner. This gene has been implicated in regulation of development, differentiation, apoptosis, granulopoeisis, and transcription of clock genes. Translocations between this locus and several other loci have been associated with acute promyelocytic leukemia. Alternatively spliced transcript variants have been found for this locus.[provided by RefSeq, Sep 2010] (NCBI Entrez Gene Database, 5914)
Link: http://www.ncbi.nlm.nih.gov/gene/5914
Set type: interacting protein
Association: protein-protein associations from low-throughput or high-throughput protein-protein interaction data
Measurement: association by data aggregation

Genes (159):
ROCK2 MAPK6 GADD45A ARID5A CDK7 MECR LRIF1 TRIM24 SP1 FN1 PRDX6 TDG NRIP1 PNRC2 SRP14 ASXL1 SIAH1 SUV39H1 ZNF423 CBX5 MAGEB2 TNIP1 FAS GATA2 CNOT1
ITGB1BP2 PRMT2 TOP2B E2F1 PML KAT2B RXRB RUVBL1 MBD3 EZH2 PIP5K1A AJUBA MED25 MORF4L2 NPAS2 ZBTB16 SPEN MTA2 BAP1 TADA3 NPM1 PRMT5 MRTO4 CCND3 RSF1
MAPK1 THRB SMARCD3 HACE1 TMEM54 PDCD2L NCOA1 SAP130 RARG SRC PRAM1 COPS2 TBL1XR1 SUZ12 HNRNPU KAT2A KLF5 SQSTM1 POU2F1 MED6 GNAQ PRKCA TRIM32 CEBPA HDAC1
UBQLN1 SKI NCOA2 MMS19 USP7 ESR1 HDAC4 SETD2 UBE3A UBC HNRNPL SIRT1 PRKACA RFC4 FLOT2 WTIP HDAC2 RXRG NCOA6 PRKCG SNRNP40 SNW1 TP53 MNAT1 MAPK14
PPP1R7 STAT5B NR2E3 NR3C1 CLOCK MED1 NKX2-1 XPO5 AKT1 BMAL1 NR1H3 MAPK3 NFE2L2 BAG1 MMP16 MBD1 NCOR1 NSD1 GADD45G LIMD1 SPI1 NRBF2 NCOR2 HDAC3 CREBBP
RUNX1 PRAME PRKCD ARID1A KDM5A CCNH FOXO1 TRIP4 ANP32A RXRA EP300 MAPK8 HR PARP1 HMGA1 NR0B2 WWOX NCOA3 IRX4 NR4A2 SUMO1 PIN1 RAC3 NR1H2 BTG1
RARB PHF8 ASXL2 SMARCE1 NRIP2 KMT2E PLOD2 PNRC1 PSMC5
